GO Biological Process Annotations 2023
Organism: Homo sapiens
Source: Harmonizome
curated annotations of genes with biological processes

DNAJC3, EIF2AK3, EIF2AK4, FOXO1, NFKBIA, SAXO1 (cellular response to cold; Any process that results in a change in state or activity of a cell (in terms of movement, secretion, enzyme production, gene expression, etc.) as a result of a cold stimulus, a temperature stimulus below the optimal temperature for that organism. (Gene Ontology, GO_0070417))
PORCN (protein palmitoleylation; The covalent attachment of a palmitoleyl group to a protein. (Gene Ontology, GO_0045234))
MARCHF7, TAF1 (negative regulation of protein autoubiquitination)
CARTPT, VIP (positive regulation of epinephrine secretion; Any process that activates or increases the frequency, rate or extent of the regulated release of epinephrine. (Gene Ontology, GO_0032812))
AMBRA1, ATG14, BECN1, GPS2, SQSTM1 (response to mitochondrial depolarisation)
NUDT19, NUDT7, NUDT8, SUCLA2, SUCLG1, SUCLG2 (succinyl-CoA catabolic process)
APLP1 (response to norepinephrine; Any process that results in a change in state or activity of a cell or an organism (in terms of movement, secretion, enzyme production, gene expression, etc.) as a result of a norepinephrine stimulus. Norepinephrine is a catecholamine that has the formula C8H11NO3; it acts as a hormone, and as a neurotransmitter in most of the sympathetic nervous system. (Gene Ontology, GO_0071873))
GATA6, ACOD1 (regulation of antimicrobial humoral response; Any process that modulates the frequency, rate, or extent of an antimicrobial humoral response. (Gene Ontology, GO_0002759))
ADAM10 (constitutive protein ectodomain proteolysis; The proteolytic cleavage of transmembrane proteins and release of their ectodomain that occurs constantly, regardless of environmental conditions or demands. (Gene Ontology, GO_0051089))
ARHGEF5 (positive regulation of protein import)
ATM, NIPBL, NUCKS1, PRAP1 (cellular response to X-ray; Any process that results in a change in state or activity of a cell (in terms of movement, secretion, enzyme production, gene expression, etc.) as a result of X-ray radiation. An X-ray is a form of electromagnetic radiation with a wavelength in the range of 10 nanometers to 100 picometers (corresponding to frequencies in the range 30 PHz to 3 EHz). (Gene Ontology, GO_0071481))
ACVR1, JAG1 (endocardial cushion cell differentiation)
AOAH (lipopolysaccharide catabolic process)
APP, NRROS, TLR2 (microglia development; The process aimed at the progression of a microglial cell over time, from initial commitment of the cell to a specific fate, to the fully functional differentiated cell. (Gene Ontology, GO_0014005))
CYBA (smooth muscle hypertrophy; The enlargement or overgrowth of all or part of an organ due to an increase in size of its smooth muscle cells without cell division. Physiological hypertrophy is a normal process during development, and can also occur in mature structures on demand. In the uterus, smooth muscle cells undergo hypertrophy during pregnancy. (Gene Ontology, GO_0014895))
PAOX (positive regulation of amine metabolic process; Any process that activates or increases the frequency, rate or extent of the chemical reactions and pathways involving amines. (Gene Ontology, GO_0033240))
ENPP1, IL1B, TNF (sequestering of triglyceride; The process of binding or confining any triester of glycerol such that it is separated from other components of a biological system. (Gene Ontology, GO_0030730))
SNX27 (establishment of natural killer cell polarity; The directed orientation of natural killer cell signaling molecules and associated membrane rafts towards a chemokine gradient or a contact point with a cell displaying natural killer cell activating ligands. (Gene Ontology, GO_0001770))
ALDH6A1, HIBADH, HIBCH (valine catabolic process; The chemical reactions and pathways resulting in the breakdown of valine, 2-amino-3-methylbutanoic acid. (Gene Ontology, GO_0006574))
CIB1 (positive regulation of germ cell proliferation)
CMPK2, DTYMK, DUT, TYMS (pyrimidine deoxyribonucleotide biosynthetic process; The chemical reactions and pathways resulting in the formation of a pyrimidine deoxyribonucleotide, a compound consisting of nucleoside (a pyrimidine base linked to a deoxyribose sugar) esterified with a phosphate group at either the 3' or 5'-hydroxyl group of the sugar. (Gene Ontology, GO_0009221))
PARK7 (glyoxal metabolic process; The chemical reactions and pathways involving glyoxal. (Gene Ontology, GO_1903189))
MAT1A (methionine catabolic process; The chemical reactions and pathways resulting in the breakdown of methionine (2-amino-4-(methylthio)butanoic acid), a sulfur-containing, essential amino acid found in peptide linkage in proteins. (Gene Ontology, GO_0009087))
B4GALT1 (lactose biosynthetic process; The chemical reactions and pathways resulting in the formation of lactose, the disaccharide galactopyranosyl-glucose. (Gene Ontology, GO_0005989))
ILDR1, LSR (tricellular tight junction assembly)
ACE2 (brain renin-angiotensin system; The process in which an angiotensin-mediated signaling system present in the brain regulates the force with which blood passes through the circulatory system. (Gene Ontology, GO_0002035))
NTMT1 (N-terminal peptidyl-alanine methylation; The methylation of the N-terminal alanine of proteins. (Gene Ontology, GO_0018011))
FANCA (homogentisate catabolic process)
KLF5 (cell-cell signaling via exosome)
MSTN (negative regulation of myoblast proliferation; Any process that stops, prevents or reduces the frequency, rate or extent of myoblast proliferation. (Gene Ontology, GO_2000818))
